Organism: Drosophila melanogaster
Source: FlyEnrichr library GO Cellular Component 2018
Set type: genes annotated to a Gene Ontology cellular component

Genes (32):
- CG12511 (uncharacterized protein)
- CG14483 (uncharacterized protein)
- CG1724 (uncharacterized protein)
- CG32832 (uncharacterized protein)
- CG43321 (uncharacterized protein)
- CG5676 (uncharacterized protein)
- CG7506 (uncharacterized protein)
- CG9396 (uncharacterized protein)
- CG9399 (uncharacterized protein)
- Coq2 (Coenzyme Q biosynthesis protein 2)
- DPCoAC (Dephosphocoenzyme A carrier)
- EMRE (Essential MCU regulator)
- Etf-QO (Electron transfer flavoprotein-ubiquinone oxidoreductase)
- Fis1 (Fission, mitochondrial 1)
- Gdap1 (Gdap1)
- MCU (Mitochondrial calcium uniporter)
- Miro (Mitochondrial Rho)
- Mpc1 (Mitochondrial pyruvate carrier)
- Mpcp1 (Mitochondrial phosphate carrier protein 1)
- Mpcp2 (Mitochondrial phosphate carrier protein 2)
- Mul1 (Mitochondrial E3 ubiquitin protein ligase 1)
- Pmi (Pmi)
- Tim17a1 (Tim17a1)
- Tim17a2 (Tim17a2)
- Tim17b (Translocase of the inner mitochondrial membrane 17b)
- Tim17b1 (Tim17b1)
- Tim17b2 (Translocase inner membrane 17)
- Tim23 (Translocase of inner mitochondrial membrane 23)
- Tom20 (Translocase of outer membrane 20)
- tomboy20 (tomboy20)
- Tpc1 (Thiamine pyrophosphate carrier protein 1)
- Tpc2 (Thiamine pyrophosphate carrier protein 2)

Gene list: integral component of mitochondrial membrane (GO:0032592)
